Organism: Homo sapiens
Source: miEAA, GO Annotations indirect mature

microRNAs (147):
hsa-miR-548d-5p, hsa-miR-6851-5p, hsa-miR-4725-3p, hsa-miR-508-5p, hsa-miR-6751-3p, hsa-miR-654-5p, hsa-miR-1270, hsa-miR-541-3p, hsa-miR-548aq-5p, hsa-miR-6849-3p, hsa-miR-1302, hsa-miR-4265, hsa-miR-147a, hsa-miR-132-5p, hsa-miR-766-3p, hsa-miR-7151-3p, hsa-miR-5196-5p, hsa-miR-185-5p, hsa-miR-6499-3p, hsa-miR-4322, hsa-miR-15b-5p, hsa-miR-6780b-5p, hsa-miR-596, hsa-miR-4252, hsa-miR-6783-5p,
hsa-miR-548as-5p, hsa-miR-3960, hsa-miR-548j-5p, hsa-miR-4480, hsa-miR-369-3p, hsa-miR-19a-3p, hsa-miR-548am-5p, hsa-miR-644a, hsa-miR-4284, hsa-miR-6512-3p, hsa-miR-548b-5p, hsa-miR-335-5p, hsa-miR-3065-3p, hsa-miR-196a-5p, hsa-miR-559, hsa-miR-92a-3p, hsa-miR-4683, hsa-miR-548ar-5p, hsa-miR-195-5p, hsa-miR-331-3p, hsa-miR-15a-5p, hsa-miR-196b-5p, hsa-miR-1199-5p, hsa-miR-548h-5p, hsa-miR-1228-5p,
hsa-miR-2277-3p, hsa-miR-548o-5p, hsa-miR-4749-5p, hsa-miR-6786-5p, hsa-miR-665, hsa-miR-8072, hsa-miR-124-3p, hsa-miR-548y, hsa-miR-562, hsa-miR-4718, hsa-miR-16-5p, hsa-miR-6830-5p, hsa-miR-21-5p, hsa-miR-3689d, hsa-miR-4433b-3p, hsa-miR-2277-5p, hsa-miR-548ab, hsa-miR-6880-5p, hsa-miR-548c-5p, hsa-miR-3180-3p, hsa-miR-5186, hsa-miR-192-3p, hsa-miR-23b-3p, hsa-miR-548a-5p, hsa-miR-4534,
hsa-miR-548ak, hsa-miR-93-5p, hsa-miR-421, hsa-miR-4438, hsa-miR-6814-5p, hsa-miR-122-5p, hsa-miR-4706, hsa-miR-4533, hsa-miR-548k, hsa-miR-1537-5p, hsa-miR-3662, hsa-miR-8082, hsa-miR-103a-3p, hsa-miR-4296, hsa-miR-548bb-5p, hsa-miR-548ay-5p, hsa-miR-548au-5p, hsa-miR-106b-5p, hsa-miR-7977, hsa-miR-6840-3p, hsa-miR-548ap-5p, hsa-miR-4634, hsa-miR-6134, hsa-miR-6816-5p, hsa-miR-4999-5p,
hsa-miR-1199-3p, hsa-miR-3911, hsa-miR-548w, hsa-miR-548i, hsa-miR-192-5p, hsa-miR-4747-5p, hsa-miR-6867-5p, hsa-miR-31-3p, hsa-miR-4298, hsa-miR-4703-3p, hsa-miR-3196, hsa-miR-5692c, hsa-miR-32-5p, hsa-miR-3191-3p, hsa-miR-7845-5p, hsa-miR-548ae-5p, hsa-miR-6787-3p, hsa-miR-548ad-5p, hsa-miR-4435, hsa-miR-7703, hsa-miR-455-3p, hsa-miR-1292-3p, hsa-miR-4293, hsa-miR-5697, hsa-miR-548av-5p,
hsa-miR-4467, hsa-miR-19b-3p, hsa-miR-574-5p, hsa-miR-8054, hsa-miR-24-3p, hsa-miR-4793-3p, hsa-miR-620, hsa-miR-661, hsa-miR-548m, hsa-miR-3180, hsa-miR-374b-5p, hsa-miR-4537, hsa-miR-4271, hsa-miR-92b-3p, hsa-miR-548l, hsa-miR-6720-5p, hsa-miR-6807-5p, hsa-miR-374a-5p, hsa-miR-1227-3p, hsa-miR-455-5p, hsa-miR-3134, hsa-miR-5692b

microRNA set: sodium:proton antiporter activity (GO:0015385)
